GO term: aminodeoxychorismate synthase activity
Species: Arabidopsis thaliana
Database: Gene Ontology annotations
Description: Catalysis of the reaction: L-glutamine + chorismate = 4-amino-4-deoxychorismate + L-glutamate. It is composed of two enzymatic activities (which may be present on one or two polypeptides); the first is a glutaminase which yields ammonia from glutamine, releasing glutamate. The ammonia is used by the second activity which catalyzes the amination of chorismate to form 4-amino-4-deoxychorismate.
Identifier: GO:0046820
Synonyms: 4-amino-4-deoxychorismate synthase activity
Parent terms: is a transaminase activity
Aspect: molecular function
Evidence codes: IBA biological aspect of ancestor; IDA direct assay; IEA electronic annotation

Genes annotated directly (1):
- emb1997 (para-aminobenzoate (PABA) synthase family protein): enables, IDA PMID:20851095; IEA; IBA
